# RP11-25K19.1

Organism: Homo sapiens
Source: miEAA, NPInter mature

microRNAs (1):
- hsa-miR-106a-3p
